PHF8 (Homo sapiens): relations recorded in curated interaction databases

PHF8 interacts with AKR7L (BioGRID) [PMID 33961781]; AMPD2 (BioGRID) [PMID 33961781]; ANAPC1 (BioGRID) [PMID 23979597]; ANAPC15 (BioGRID) [PMID 33961781]; ANAPC2 (BioGRID) [PMID 23979597]; ANAPC4 (BioGRID) [PMID 23979597]; ANAPC5 (BioGRID) [PMID 23979597]; ANAPC7 (BioGRID) [PMID 23979597]; APEX1 (BioGRID) [PMID 34079125]; APOBEC3C (BioGRID) [PMID 33961781]; APP (BioGRID) [PMID 21244100, 21832049]; ARG1 (BioGRID) [PMID 33961781]; ARX (IntAct) [PMID 34356104]; ASH2L (BioGRID) [PMID 20208542]; AZGP1 (BioGRID) [PMID 33961781]; BLM (BioGRID) [PMID 27183383]; BMI1 (IntAct) [PMID 34316702]; BRAT1 (IntAct/BioGRID) [PMID 26496610]; BRD3 (BioGRID) [PMID 30554943]; BRD4 (BioGRID) [PMID 32416067]; BRD7 (BioGRID) [PMID 30940648]; BRPF3 (BioGRID) [PMID 31753913]; BTRC (BioGRID) [PMID 33961781]; CASP14 (BioGRID) [PMID 33961781]; CCNA2 (IntAct/BioGRID) [PMID 26186194, 28514442, 33010150, 33961781].
PHF8 interacts with CDC14B (IntAct/BioGRID) [PMID 27880917]; CDC16 (BioGRID) [PMID 23979597]; CDC20 (BioGRID) [PMID 23979597, 33961781]; CDC23 (BioGRID) [PMID 23979597]; CDC26 (BioGRID) [PMID 23979597]; CDC27 (BioGRID) [PMID 23979597]; CDK1 (BioGRID) [PMID 33961781]; CDK2 (BioGRID) [PMID 33010150, 33961781]; CENPA (BioGRID) [PMID 34079125]; CENPB (IntAct/BioGRID) [PMID 26496610]; CGAS (IntAct/BioGRID) [PMID 26496610]; CKS1B (BioGRID) [PMID 33961781]; COIL (BioGRID) [PMID 34079125]; COX8A (BioGRID) [PMID 34079125]; CPA4 (BioGRID) [PMID 33961781]; CSNK2B (BioGRID) [PMID 35271311]; CST6 (BioGRID) [PMID 33961781]; CSTA (BioGRID) [PMID 33961781]; CTSA (BioGRID) [PMID 33961781]; CUL3 (BioGRID) [PMID 35563538]; DDOST (BioGRID) [PMID 35271311]; DDRGK1 (BioGRID) [PMID 32807901]; DDX23 (BioGRID) [PMID 34079125]; DHX40 (BioGRID) [PMID 34079125]; DNTTIP2 (IntAct/BioGRID) [PMID 26496610].
PHF8 interacts with E2F1 (IntAct/DIP) [PMID 20622854]; EGLN3 (BioGRID) [PMID 26972000]; EIF6 (IntAct/BioGRID) [PMID 26496610]; ELF2 (IntAct/BioGRID) [PMID 35140242]; ELK3 (IntAct/BioGRID) [PMID 35140242]; ESR2 (BioGRID) [PMID 29509190]; EVPL (BioGRID) [PMID 33961781]; FZR1 (BioGRID) [PMID 23979597, 33306668]; GLB1 (BioGRID) [PMID 33961781]; H1-4 (IntAct/BioGRID) [PMID 30021884]; H1-5 (IntAct/BioGRID) [PMID 30021884]; H2BC21 (IntAct/BioGRID) [PMID 26496610, 35271311]; H3-3A (BioGRID) [PMID 36089195]; H3-3B (BioGRID) [PMID 36089195]; H3-4 (BioGRID) [PMID 20850016, 20953165, 21029866]; H3-5 (BioGRID) [PMID 26496610]; H3C1 (IntAct/BioGRID) [PMID 20208542, 20346720, 20421419, 20531378, 20548336, 20622853 and 2 more]; H3C10 (IntAct/BioGRID) [PMID 20208542, 20346720, 20421419, 20531378, 20548336, 20622853 and 2 more]; H3C11 (IntAct/BioGRID) [PMID 20208542, 20346720, 20421419, 20531378, 20548336, 20622853 and 2 more]; H3C12 (IntAct/BioGRID) [PMID 20208542, 20346720, 20421419, 20531378, 20548336, 20622853 and 2 more]; H3C2 (IntAct/BioGRID) [PMID 20208542, 20346720, 20421419, 20531378, 20548336, 20622853 and 2 more]; H3C3 (IntAct/BioGRID) [PMID 20208542, 20346720, 20421419, 20531378, 20548336, 20622853 and 2 more]; H3C4 (IntAct/BioGRID) [PMID 20208542, 20346720, 20421419, 20531378, 20548336, 20622853 and 2 more]; H3C6 (IntAct/BioGRID) [PMID 20208542, 20346720, 20421419, 20531378, 20548336, 20622853 and 2 more]; H3C7 (IntAct/BioGRID) [PMID 20208542, 20346720, 20421419, 20531378, 20548336, 20622853 and 2 more].
PHF8 interacts with H3C8 (IntAct/BioGRID) [PMID 20208542, 20346720, 20421419, 20531378, 20548336, 20622853 and 2 more]; H4C1 (BioGRID) [PMID 20622853, 30804502]; H4C11 (BioGRID) [PMID 20622853, 30804502]; H4C12 (BioGRID) [PMID 20622853, 30804502]; H4C13 (BioGRID) [PMID 20622853, 30804502]; H4C14 (BioGRID) [PMID 20622853, 30804502]; H4C15 (BioGRID) [PMID 20622853, 30804502]; H4C16 (BioGRID) [PMID 20622853, 30804502]; H4C2 (BioGRID) [PMID 20622853, 30804502]; H4C3 (BioGRID) [PMID 20622853, 30804502]; H4C4 (BioGRID) [PMID 20622853, 30804502]; H4C5 (BioGRID) [PMID 20622853, 30804502]; H4C6 (BioGRID) [PMID 20622853, 30804502]; H4C8 (BioGRID) [PMID 20622853, 30804502]; H4C9 (BioGRID) [PMID 20622853, 30804502]; HADHB (BioGRID) [PMID 31536960]; HCFC1 (IntAct/DIP/BioGRID) [PMID 20622854]; HMGN2 (IntAct/BioGRID) [PMID 30021884]; HNRNPCL2 (BioGRID) [PMID 33961781]; HNRNPU (IntAct/BioGRID) [PMID 26496610]; HOOK3 (BioGRID) [PMID 28718761]; HSPA8 (BioGRID) [PMID 27183383]; IL37 (BioGRID) [PMID 33961781]; INCENP (IntAct/BioGRID) [PMID 26496610]; IVL (BioGRID) [PMID 33961781].
PHF8 interacts with KCNE3 (BioGRID) [PMID 33961781]; KLF8 (IntAct/BioGRID) [PMID 35140242]; KLF9 (IntAct/BioGRID) [PMID 35140242]; KLHL26 (BioGRID) [PMID 33961781]; KLK7 (BioGRID) [PMID 33961781]; KRTAP19-7 (BioGRID) [PMID 33961781]; LARP7 (BioGRID) [PMID 29845934]; LSM14B (IntAct/BioGRID) [PMID 26496610]; LSM4 (BioGRID) [PMID 29395067]; LYN (BioGRID) [PMID 34079125]; MACROH2A1 (IntAct/BioGRID) [PMID 26496610]; MAD2L1 (BioGRID) [PMID 33961781]; MAD2L1BP (BioGRID) [PMID 33961781]; MAGEA10 (IntAct/BioGRID) [PMID 26186194, 28514442, 33961781]; MAML1 (IntAct/BioGRID) [PMID 23022380]; MAPK14 (BioGRID) [PMID 33961781]; MRPS15 (IntAct/BioGRID) [PMID 26496610]; MRPS27 (IntAct/BioGRID) [PMID 26496610]; MRPS35 (IntAct/BioGRID) [PMID 26496610]; MYB (IntAct/BioGRID) [PMID 35140242]; MYC (BioGRID) [PMID 29467282]; NEDD4L (BioGRID) [PMID 36136271]; NIFK (BioGRID) [PMID 34079125]; NIP7 (IntAct/BioGRID) [PMID 26496610]; NOL8 (IntAct/BioGRID) [PMID 26496610].
PHF8 interacts with NOP56 (BioGRID) [PMID 34079125]; NOTCH1 (IntAct/BioGRID) [PMID 23022380]; NPM1 (BioGRID) [PMID 20548336]; NUDCD3 (BioGRID) [PMID 33961781]; NUP43 (BioGRID) [PMID 37689310]; OBSL1 (BioGRID) [PMID 31343991, 33961781]; OGT (BioGRID) [PMID 27183383]; OST4 (BioGRID) [PMID 35271311]; PARP1 (BioGRID) [PMID 34079125]; PHB1 (BioGRID) [PMID 27025967]; PI4K2A (IntAct/BioGRID) [PMID 26496610]; PIH1D1 (IntAct) [PMID 24656813]; PKP1 (BioGRID) [PMID 33961781]; PLBD1 (BioGRID) [PMID 33961781]; PLEC (IntAct/BioGRID) [PMID 26496610]; PLEKHA4 (BioGRID) [PMID 31091453]; PML (BioGRID) [PMID 20548336]; POLD2 (BioGRID) [PMID 33961781]; POLR1E (BioGRID) [PMID 34079125]; POLR1G (BioGRID) [PMID 34079125]; POLR2A (BioGRID) [PMID 20421419]; POLR2C (BioGRID) [PMID 20421419]; RARA (IntAct/BioGRID) [PMID 20548336, 23518351]; RBPJ (IntAct/BioGRID) [PMID 23022380]; RCC2 (IntAct/BioGRID) [PMID 26496610].
PHF8 interacts with RIF1 (IntAct/BioGRID) [PMID 26496610]; RNF123 (BioGRID) [PMID 29676528]; RNF138 (BioGRID) [PMID 33961781]; RPAP1 (BioGRID) [PMID 17643375]; RPL31 (BioGRID) [PMID 34079125]; RPN1 (BioGRID) [PMID 35271311]; RPS20 (BioGRID) [PMID 34079125]; RPS24 (BioGRID) [PMID 34079125]; S100B (BioGRID) [PMID 33961781]; SBSN (BioGRID) [PMID 33961781]; SERPINA12 (BioGRID) [PMID 33961781]; SERPINB13 (BioGRID) [PMID 33961781]; SERPINB2 (BioGRID) [PMID 33961781]; SERPINB7 (BioGRID) [PMID 33961781]; SETD1A (IntAct/DIP) [PMID 20622854]; SLX4 (BioGRID) [PMID 37071664]; SMC2 (BioGRID) [PMID 33010150]; SNAPC4 (BioGRID) [PMID 33961781]; SNRNP40 (BioGRID) [PMID 37689310]; SUMO2 (BioGRID) [PMID 19394292]; SUPT5H (BioGRID) [PMID 35271311]; TAF1 (BioGRID) [PMID 20421419]; TGM3 (BioGRID) [PMID 33961781]; THAP11 (IntAct/BioGRID) [PMID 26496610]; TIPARP (BioGRID) [PMID 35439318].
PHF8 interacts with TOPBP1 (BioGRID) [PMID 33010150, 33961781]; TRIM25 (BioGRID) [PMID 29117863]; TRIM26 (IntAct/BioGRID) [PMID 26496610]; TRIM29 (BioGRID) [PMID 33961781]; TRIM66 (BioGRID) [PMID 31753913]; TRIP12 (IntAct/BioGRID) [PMID 26496610]; TULP3 (BioGRID) [PMID 33187986]; UPF3A (IntAct/BioGRID) [PMID 26496610]; USP12 (BioGRID) [PMID 33961781]; USP7 (BioGRID) [PMID 27183383, 33961781]; VDAC2 (BioGRID) [PMID 31536960]; VDAC3 (BioGRID) [PMID 31536960]; WDR5 (BioGRID) [PMID 20208542]; WWP2 (BioGRID) [PMID 31048545]; XPC (IntAct/BioGRID) [PMID 26496610]; ZBTB16 (IntAct) [PMID 23518351]; ZNF263 (BioGRID) [PMID 32051553]; ZNF330 (BioGRID) [PMID 34079125]; ZNF653 (BioGRID) [PMID 33961781]; ZNF711 (IntAct/BioGRID) [PMID 20346720, 34356104]; ZRANB1 (BioGRID) [PMID 35944360].